Organism: Homo sapiens
Source: Enrichr library Orphanet Augmented 2021
Set type: genes associated with a disease
Resource: http://www.orphadata.org/

Genes (101):
- OIP5 (Opa interacting protein 5)
- EMC8 (ER membrane protein complex subunit 8)
- THAP11 (THAP domain containing 11)
- WRAP53 (WD repeat containing antisense to TP53)
- TACO1 (translational activator of cytochrome c oxidase I)
- METTL18 (methyltransferase 18, RPL3 N3(tau)-histidine)
- RPP25L (ribonuclease P/MRP subunit p25 like)
- ALKBH2 (alkB homolog 2, alpha-ketoglutarate dependent dioxygenase)
- HGH1 (HGH1 cochaperone)
- MRPS26 (mitochondrial ribosomal protein S26)
- RPUSD1 (RNA pseudouridine synthase domain containing 1)
- C19orf73 (chromosome 19 open reading frame 73)
- RPUSD2 (RNA pseudouridine synthase domain containing 2)
- THOC3 (THO complex subunit 3)
- AC004967
- PPIH (peptidylprolyl isomerase H)
- RDH14 (retinol dehydrogenase 14)
- YDJC (YdjC chitooligosaccharide deacetylase homolog)
- NPM3 (nucleophosmin/nucleoplasmin 3)
- SDHAF1 (succinate dehydrogenase complex assembly factor 1)
- SNRPC (small nuclear ribonucleoprotein polypeptide C)
- ZNF837 (zinc finger protein 837)
- LSM4 (LSM4 homolog, U6 small nuclear RNA and mRNA degradation associated)
- DOLPP1 (dolichyldiphosphatase 1)
- INTS5 (integrator complex subunit 5)
- MRPL58 (mitochondrial ribosomal protein L58)
- RITA1 (RBPJ interacting and tubulin associated 1)
- C1QBP (complement C1q binding protein)
- TMEM187 (transmembrane protein 187)
- JAGN1 (jagunal vesicle mediated transporter 1)
- ZNF174 (zinc finger protein 174)
- TARBP2 (TARBP2 subunit of RISC loading complex)
- RRS1 (regulator of ribosome synthesis 1)
- RTN4IP1 (reticulon 4 interacting protein 1)
- EMC6 (ER membrane protein complex subunit 6)
- DCTPP1 (dCTP pyrophosphatase 1)
- TRAIP (TRAF interacting protein)
- MRM3 (mitochondrial rRNA methyltransferase 3)
- NTHL1 (nth like DNA glycosylase 1)
- ZNF593 (zinc finger protein 593)
- DNAAF2 (dynein axonemal assembly factor 2)
- ZBTB9 (zinc finger and BTB domain containing 9)
- SURF2 (surfeit 2)
- FADD (Fas associated via death domain)
- MCAT (malonyl-CoA-acyl carrier protein transacylase)
- PUSL1 (pseudouridine synthase like 1)
- MRM1 (mitochondrial rRNA methyltransferase 1)
- MRPL36 (mitochondrial ribosomal protein L36)
- TMEM203 (transmembrane protein 203)
- IMP3 (IMP U3 small nucleolar ribonucleoprotein 3)
- CCT7 (chaperonin containing TCP1 subunit 7)
- KTI12 (KTI12 chromatin associated homolog)
- UQCC4 (ubiquinol-cytochrome c reductase complex assembly factor 4)
- YEATS4 (YEATS domain containing 4)
- ENDOG (endonuclease G)
- HINT2 (histidine triad nucleotide binding protein 2)
- PDCD2L (programmed cell death 2 like)
- SAC3D1 (SAC3 domain containing 1)
- WDR18 (WD repeat domain 18)
- C19orf48P (chromosome 19 open reading frame 48, pseudogene)
- CDPF1 (cysteine rich DPF motif domain containing 1)
- LAGE3 (L antigen family member 3)
- RRP9 (ribosomal RNA processing 9, U3 small nucleolar RNA binding protein)
- BLOC1S4 (biogenesis of lysosomal organelles complex 1 subunit 4)
- AIMP2 (aminoacyl tRNA synthetase complex interacting multifunctional protein 2)
- MRPL9 (mitochondrial ribosomal protein L9)
- BCL2L12 (BCL2 like 12)
- MRPS2 (mitochondrial ribosomal protein S2)
- PARS2 (prolyl-tRNA synthetase 2, mitochondrial)
- RPP40 (ribonuclease P/MRP subunit p40)
- UFSP1 (UFM1 specific peptidase 1)
- MTFP1 (mitochondrial fission process 1)
- C10orf95 (chromosome 10 open reading frame 95)
- SNRPB (small nuclear ribonucleoprotein polypeptides B and B1)
- ZNF689 (zinc finger protein 689)
- CCDC51 (coiled-coil domain containing 51)
- EXOSC5 (exosome component 5)
- CMC4 (C-X9-C motif containing 4)
- MRPS34 (mitochondrial ribosomal protein S34)
- MAIP1 (matrix AAA peptidase interacting protein 1)
- TMEM177 (transmembrane protein 177)
- MRPL12 (mitochondrial ribosomal protein L12)
- ZNF511 (zinc finger protein 511)
- POP7 (POP7 ribonuclease P/MRP subunit)
- PDF (peptide deformylase, mitochondrial)
- TMEM102 (transmembrane protein 102)
- MRPL11 (mitochondrial ribosomal protein L11)
- LIPT2 (lipoyl(octanoyl) transferase 2)
- CHCHD4 (coiled-coil-helix-coiled-coil-helix domain containing 4)
- CENPH (centromere protein H)
- NUDT8 (nudix hydrolase 8)
- NXT1 (nuclear transport factor 2 like export factor 1)
- MARS2 (methionyl-tRNA synthetase 2, mitochondrial)
- OXLD1 (oxidoreductase like domain containing 1)
- DPH2 (diphthamide biosynthesis 2)
- SPATA24 (spermatogenesis associated 24)
- DDX28 (DEAD-box helicase 28)
- SUV39H1 (SUV39H1 histone lysine methyltransferase)
- NHP2 (NHP2 ribonucleoprotein)
- ZNHIT2 (zinc finger HIT-type containing 2)
- TIMM29 (translocase of inner mitochondrial membrane 29)

Gene list: Lipoyl transferase 2 deficiency ORPHA:447795
